Gene set: MP:0005164 abnormal response to injury
Species: Mus musculus
Database: Enrichr library MGI Mammalian Phenotype 2017
Set type: genes associated with a phenotype

Genes (35):
Pparg, Gnrhr, Thbd, Ptger2, Vtn, Plau, Omg, Ppbp, Myc, Emilin2, Prl8a2, Pla2g4a, Adamts7, Ptgs2, Egr1, Serpine2, CCL13, Cp, Gpx1, Adora2b, Ddit3, Il13, Clock, Ifng, Grid2,
Chst14, Mpo, Nrip1, Npas2, Kpnb1, Bach1, Sirt7, Panx1, Habp2, Bmal1
